Relations of Homo sapiens VLDLR in MSigDB transcription factor motif sets, through Pathway Commons

VLDLR has its expression controlled by AHR; ARNT; CDX2; EGR1; EGR2; EGR3; ETS2; FOXO4; MAZ; MEIS1; MYC; ONECUT1; SOX9; SP1; VSX1.